Set: PMC6879755-41467 2019 13116 MOESM4 ESM.xlsx-Suppl Fig 11-AKT1 AKT1
Species: Homo sapiens
Database: Enrichr library Rummagene kinases
Study: PMC6879755
Set type: gene sets mined from supplementary tables of open-access papers
Resource: https://rummagene.com/

Genes (15):
CSMD1, TERT, TP53, CCNE1, STK11, MAPK1, AKT2, RB1, MECOM, PIK3CA, NF1, CCND1, PTEN, ERBB2, KRAS
